Organism: Homo sapiens
Source: miEAA, NPInter mature

microRNAs (49):
hsa-miR-106b-3p, hsa-miR-1243, hsa-miR-1264, hsa-miR-1299, hsa-miR-136-3p, hsa-miR-142-3p, hsa-miR-181a-3p, hsa-miR-181b-5p, hsa-miR-181c-3p, hsa-miR-181d-5p, hsa-miR-208a-3p, hsa-miR-208b-3p, hsa-miR-2116-3p, hsa-miR-22-3p, hsa-miR-222-3p, hsa-miR-26b-3p, hsa-miR-3190-5p, hsa-miR-32-3p, hsa-miR-320a-3p, hsa-miR-320b, hsa-miR-320c, hsa-miR-320d, hsa-miR-331-3p, hsa-miR-338-3p, hsa-miR-340-3p,
hsa-miR-376a-5p, hsa-miR-4255, hsa-miR-4262, hsa-miR-4270, hsa-miR-4275, hsa-miR-431-3p, hsa-miR-466, hsa-miR-494-3p, hsa-miR-499a-3p, hsa-miR-548d-3p, hsa-miR-548p, hsa-miR-548x-3p, hsa-miR-568, hsa-miR-570-3p, hsa-miR-577, hsa-miR-578, hsa-miR-595, hsa-miR-600, hsa-miR-615-3p, hsa-miR-7-1-3p, hsa-miR-7-2-3p, hsa-miR-875-3p, hsa-miR-889-3p, hsa-miR-944

microRNA set: ZFYVE16
